ribonucleoside triphosphate phosphatase activity (GO:0017111)
Homo sapiens, miEAA, GO Annotations indirect mature

microRNAs (235):
hsa-let-7a-5p, hsa-let-7b-5p, hsa-let-7c-3p, hsa-let-7c-5p, hsa-miR-100-3p, hsa-miR-106a-3p, hsa-miR-106a-5p, hsa-miR-106b-5p, hsa-miR-1185-5p, hsa-miR-1207-3p, hsa-miR-122-5p, hsa-miR-1224-5p, hsa-miR-1227-3p, hsa-miR-1234-3p, hsa-miR-124-3p, hsa-miR-1249-5p, hsa-miR-1257, hsa-miR-127-5p, hsa-miR-1277-5p, hsa-miR-129-5p, hsa-miR-1297, hsa-miR-1304-5p, hsa-miR-130b-5p, hsa-miR-1321, hsa-miR-135b-3p,
hsa-miR-1468-3p, hsa-miR-146a-3p, hsa-miR-149-3p, hsa-miR-149-5p, hsa-miR-150-5p, hsa-miR-15a-5p, hsa-miR-15b-5p, hsa-miR-16-5p, hsa-miR-17-5p, hsa-miR-181a-5p, hsa-miR-181b-5p, hsa-miR-181c-5p, hsa-miR-181d-5p, hsa-miR-185-5p, hsa-miR-186-3p, hsa-miR-190a-3p, hsa-miR-192-5p, hsa-miR-195-5p, hsa-miR-1976, hsa-miR-199a-5p, hsa-miR-199b-5p, hsa-miR-19a-3p, hsa-miR-19b-3p, hsa-miR-202-5p, hsa-miR-20a-5p,
hsa-miR-20b-5p, hsa-miR-21-5p, hsa-miR-215-5p, hsa-miR-216b-3p, hsa-miR-222-5p, hsa-miR-2278, hsa-miR-24-3p, hsa-miR-25-3p, hsa-miR-26a-5p, hsa-miR-26b-5p, hsa-miR-301a-5p, hsa-miR-301b-5p, hsa-miR-302a-3p, hsa-miR-302b-3p, hsa-miR-302c-3p, hsa-miR-302d-3p, hsa-miR-302e, hsa-miR-30a-3p, hsa-miR-30d-3p, hsa-miR-30e-3p, hsa-miR-3115, hsa-miR-3126-5p, hsa-miR-3135b, hsa-miR-3163, hsa-miR-3191-5p,
hsa-miR-32-5p, hsa-miR-323a-5p, hsa-miR-335-3p, hsa-miR-335-5p, hsa-miR-337-3p, hsa-miR-342-3p, hsa-miR-3605-5p, hsa-miR-3616-3p, hsa-miR-3617-5p, hsa-miR-363-3p, hsa-miR-3646, hsa-miR-3649, hsa-miR-3662, hsa-miR-367-3p, hsa-miR-3674, hsa-miR-3679-5p, hsa-miR-3688-5p, hsa-miR-372-3p, hsa-miR-373-3p, hsa-miR-378a-5p, hsa-miR-383-3p, hsa-miR-3915, hsa-miR-3921, hsa-miR-3928-5p, hsa-miR-3929,
hsa-miR-410-3p, hsa-miR-421, hsa-miR-424-5p, hsa-miR-4262, hsa-miR-4270, hsa-miR-4272, hsa-miR-4282, hsa-miR-4284, hsa-miR-4304, hsa-miR-4306, hsa-miR-4325, hsa-miR-433-3p, hsa-miR-433-5p, hsa-miR-4427, hsa-miR-4440, hsa-miR-4441, hsa-miR-4454, hsa-miR-4456, hsa-miR-4465, hsa-miR-4478, hsa-miR-4496, hsa-miR-4510, hsa-miR-4512, hsa-miR-4524a-5p, hsa-miR-4524b-5p,
hsa-miR-455-5p, hsa-miR-4644, hsa-miR-4653-5p, hsa-miR-4659a-3p, hsa-miR-4659b-3p, hsa-miR-4680-3p, hsa-miR-4684-5p, hsa-miR-4689, hsa-miR-4690-5p, hsa-miR-4707-3p, hsa-miR-4728-5p, hsa-miR-4732-5p, hsa-miR-4739, hsa-miR-4756-5p, hsa-miR-4761-3p, hsa-miR-4779, hsa-miR-4797-5p, hsa-miR-484, hsa-miR-497-5p, hsa-miR-4999-3p, hsa-miR-5011-5p, hsa-miR-503-5p, hsa-miR-505-3p, hsa-miR-505-5p, hsa-miR-5187-3p,
hsa-miR-519d-3p, hsa-miR-520a-3p, hsa-miR-520b-3p, hsa-miR-520c-3p, hsa-miR-520d-3p, hsa-miR-520e-3p, hsa-miR-520g-3p, hsa-miR-520h, hsa-miR-526b-3p, hsa-miR-543, hsa-miR-545-3p, hsa-miR-548a-3p, hsa-miR-548ar-3p, hsa-miR-548at-5p, hsa-miR-548az-3p, hsa-miR-548e-3p, hsa-miR-548f-3p, hsa-miR-548l, hsa-miR-548n, hsa-miR-548p, hsa-miR-5571-5p, hsa-miR-5582-3p, hsa-miR-5585-5p, hsa-miR-564, hsa-miR-5680,
hsa-miR-5690, hsa-miR-582-3p, hsa-miR-583, hsa-miR-595, hsa-miR-596, hsa-miR-6081, hsa-miR-6127, hsa-miR-6129, hsa-miR-6130, hsa-miR-6133, hsa-miR-624-3p, hsa-miR-629-3p, hsa-miR-641, hsa-miR-644a, hsa-miR-646, hsa-miR-6504-3p, hsa-miR-6508-5p, hsa-miR-651-5p, hsa-miR-6510-5p, hsa-miR-6513-3p, hsa-miR-653-3p, hsa-miR-6731-5p, hsa-miR-6754-5p, hsa-miR-6758-5p, hsa-miR-6760-5p,
hsa-miR-6771-5p, hsa-miR-6776-3p, hsa-miR-6778-3p, hsa-miR-6785-5p, hsa-miR-6787-3p, hsa-miR-6790-3p, hsa-miR-6797-5p, hsa-miR-6800-3p, hsa-miR-6806-3p, hsa-miR-6806-5p, hsa-miR-6821-3p, hsa-miR-6838-5p, hsa-miR-6856-5p, hsa-miR-6858-5p, hsa-miR-6873-5p, hsa-miR-6875-3p, hsa-miR-6875-5p, hsa-miR-6883-5p, hsa-miR-7107-5p, hsa-miR-7159-5p, hsa-miR-7703, hsa-miR-7844-5p, hsa-miR-7977, hsa-miR-8066, hsa-miR-8067,
hsa-miR-8085, hsa-miR-876-3p, hsa-miR-891a-3p, hsa-miR-92a-3p, hsa-miR-92b-3p, hsa-miR-93-3p, hsa-miR-93-5p, hsa-miR-942-5p, hsa-miR-95-5p, hsa-miR-99a-5p
